GO term: galactose catabolic process
Species: Sus scrofa
Database: Gene Ontology annotations
Description: The chemical reactions and pathways resulting in the breakdown of galactose, the aldohexose galacto-hexose.
Identifier: GO:0019388
Synonyms: galactose breakdown; galactose catabolism; galactose degradation
Parent terms: is a galactose metabolic process; is a hexose catabolic process
Child terms with annotated genes: beta-D-galactose catabolic process via UDP-galactose, Leloir pathway (4)
Aspect: biological process
Evidence codes: IBA biological aspect of ancestor

Genes annotated directly: involved in, IBA (4):
- GLB1L3 (beta-galactosidase-1-like protein 3)
- GLB1L (galactosidase beta 1 like)
- I3LVS2
- GLB1 (galactosidase beta 1)

Further genes annotated to more specific terms (4):
A0A286ZJJ9, GALK1, GALM, GALT
